Organism: Mus musculus (genes given as human orthologs)
Source: Harmonizome dataset MPO Gene-Phenotype Associations
Set type: phenotype
Association: gene-phenotype associations from phenotyping studies of knockout mice
Measurement: association by various assays depending on phenotype

Genes (14):
- SLC6A6 (solute carrier family 6 member 6)
- EFEMP1 (EGF-like fibulin extracellular matrix protein 1)
- WFIKKN1 (WAP, follistatin/kazal, immunoglobulin, kunitz and netrin domain containing 1)
- PAX7 (paired box 7)
- PPARGC1A (PPARG coactivator 1 alpha)
- COL12A1 (collagen type XII alpha 1 chain)
- HOXC10 (homeobox C10)
- FST (follistatin)
- MTOR (mechanistic target of rapamycin kinase)
- BARX2 (BARX homeobox 2)
- WFIKKN2 (WAP, follistatin/kazal, immunoglobulin, kunitz and netrin domain containing 2)
- NOS1 (nitric oxide synthase 1)
- COL6A3 (collagen type VI alpha 3 chain)
- RPS6KB1 (ribosomal protein S6 kinase B1)

Set: decreased skeletal muscle weight
less than average skeletal muscle weight (Mammalian Phenotype Ontology, MP_0010239)
Link: http://www.informatics.jax.org/searches/Phat.cgi?id=MP:0010239
